Organism: Homo sapiens
Source: MSigDB 2026.2.Hs, GO biological process

Members (37):
- POMC (proopiomelanocortin)
- OPN3 (opsin 3)
- TACR3 (tachykinin receptor 3)
- PMCH (pro-melanin concentrating hormone)
- MC1R (melanocortin 1 receptor)
- INSL5 (insulin like 5)
- NR4A3 (nuclear receptor subfamily 4 group A member 3)
- SGIP1 (SH3GL interacting endocytic adaptor 1)
- GNAI1 (G protein subunit alpha i1)
- GPR171 (G protein-coupled receptor 171)
- GHRL (ghrelin and obestatin prepropeptide)
- QRFP (pyroglutamylated RFamide peptide)
- NAPEPLD (N-acyl phosphatidylethanolamine phospholipase D)
- PCSK1N (proprotein convertase subtilisin/kexin type 1 inhibitor)
- CFAP20 (cilia and flagella associated protein 20)
- NPY2R (neuropeptide Y receptor Y2)
- PYY (peptide YY)
- GHSR (growth hormone secretagogue receptor)
- NPY (neuropeptide Y)
- NPSR1 (neuropeptide S receptor 1)
- MCHR1 (melanin concentrating hormone receptor 1)
- AGRP (agouti related neuropeptide)
- FAM237B (family with sequence similarity 237 member B)
- SLC24A4 (solute carrier family 24 member 4)
- OPRK1 (opioid receptor kappa 1)
- NMU (neuromedin U)
- LEPR (leptin receptor)
- MC4R (melanocortin 4 receptor)
- FAM237A (family with sequence similarity 237 member A)
- EIF2AK4 (eukaryotic translation initiation factor 2 alpha kinase 4)
- RETN (resistin)
- STAT3 (signal transducer and activator of transcription 3)
- MC3R (melanocortin 3 receptor)
- INS (insulin)
- UCN (urocortin)
- CARTPT (CART prepropeptide)
- NPY1R (neuropeptide Y receptor Y1)

Gene set: GOBP_REGULATION_OF_FEEDING_BEHAVIOR
regulation of feeding behavior
Exact source: GO:0060259
